# positive regulation of endoplasmic reticulum tubular network organization (GO:1903373)

Organism: Mus musculus
Source: miEAA, GO Annotations indirect mature

microRNAs (28):
mmu-let-7b-5p, mmu-miR-1192, mmu-miR-142a-3p, mmu-miR-149-5p, mmu-miR-15a-5p, mmu-miR-17-5p, mmu-miR-181a-5p, mmu-miR-181b-5p, mmu-miR-181c-5p, mmu-miR-181d-5p, mmu-miR-24-3p, mmu-miR-329-3p, mmu-miR-340-5p, mmu-miR-343, mmu-miR-3473c, mmu-miR-362-3p, mmu-miR-381-3p, mmu-miR-425-5p, mmu-miR-466d-5p, mmu-miR-466i-3p, mmu-miR-466i-5p, mmu-miR-466k, mmu-miR-466l-5p, mmu-miR-467f, mmu-miR-495-3p,
mmu-miR-539-3p, mmu-miR-541-5p, mmu-miR-669m-3p
